serum
Homo sapiens, Harmonizome dataset Phosphosite Textmining Biological Term Annotations

1: The watery portion of an animal fluid remaining after coagulation: a (1): blood serum (2): antiserum b: whey c: a normal or pathological serous fluid (as in a blister). 2: The watery part of a plant fluid. (BRENDA Tissue and Enzyme Source Ontology, BTO_0001239)

Set type: biological term
Association: protein-biological term associations by occurrence of biological term in abstracts of publications describing phosphosite on protein
Measurement: association by text-mining

Genes (231):
ABL1, ACACA, AGER, AKT1, AKT1S1, AKT2, APOA1, ARHGAP31, ARHGEF7, ATF1, ATF2, ATM, BAD, BBC3, BCL2, BCL2L11, C3, CAMK2A, CAMK2B, CAMK2D, CAMK2G, CAV1, CCDC6, CCND1, CD22,
CD79A, CDC37, CDCA7, CDCP1, CDK1, CDK16, CDK2, CDK4, CDK6, CDKN1A, CDKN1B, CFL1, CFTR, CHEK1, CHEK2, CHUK, CLCN2, CLU, CREB1, CREM, CRYAB, CSF1R, CSNK1E, CTNNB1, CTPS1,
CTPS2, CTTN, DAG1, DGKA, DIAPH3, DUSP1, DUSP16, DUSP6, ECT2, EEF2, EEF2K, EGFR, EGR1, EIF2B5, EIF2S1, EIF2S2, EIF4EBP1, EIF4G1, EIF5, ELK1, ELK4, ENO1, EPOR, ESR1, ETS1,
FOS, FOXO1, FOXO3, GAB2, GATA4, GNG12, GOLGA3, GORASP1, GSK3A, GSK3B, GTF2I, H2AX, H3C1, HDAC4, HMGN1, HNRNPK, HSPB1, HSPB6, HTT, IGF1R, IGFBP1, IKBKB, IL2RB, IL6ST, IRS1,
ITGB3, JAK1, JDP2, JUN, KAT5, KCNJ1, KRT17, LEPR, LIMK2, LIPE, LPAR1, MAF1, MAGEA11, MAP2K1, MAP2K4, MAP3K3, MAP3K5, MAPK1, MAPK14, MAPK15, MAPK3, MAPK8, MAPKAPK2, MARCKS, MAZ,
MDM2, MEF2C, MKNK1, MOK, MRTFA, MSN, MST1R, MTOR, MXD1, MYC, MYL12B, MYL9, MYOCD, MYOD1, NDRG1, NEDD4L, NF2, NFE2L2, NFKBIA, NKX3-1, NME3, NOS2, NOS3, NR3C1, NR5A2,
PA2G4, PAK1, PDCD4, PDGFRB, PDPK1, PEA15, PIKFYVE, PKD2, PLA2G4A, PLN, PPARG, PPP1R12A, PPP1R14A, PPP2CA, PPP2R5C, PRKAA1, PRKAA2, PRKAR2A, PRKAR2B, PRKCD, PRKCE, PRKCZ, PRKRA, PRL, PTK2,
PTK2B, PTTG2, PXN, PYGB, RAF1, RAPGEF1, RB1, RBL2, RET, RGCC, RHOU, ROCK2, RPS6, RPS6KA1, RPS6KA3, RPS6KB1, RPS6KB2, SFN, SGK1, SGK2, SGK3, SLC12A3, SLC1A6, SLC9A1, SMAD2,
SNCA, SPACA1, SPRY2, SPSB1, SRC, SRF, STAT1, STAT2, STAT3, STAT4, STAT5A, STAT5B, STK11, STX17, TBC1D1, TGFB1I1, TH, TNNI3, TP53, TP73, TRPV4, TSC2, TSPYL2, TWIST1, UBTF,
USF1, VASP, VHL, VIM, VTN, WNK4
